negative regulation of microtubule depolymerization
Homo sapiens, Gene Ontology annotations

Any process that stops, prevents, or reduces the frequency, rate or extent of microtubule depolymerization; prevention of depolymerization of a microtubule can result from binding by 'capping' at the plus end (e.g. by interaction with another cellular protein of structure) or by exposing microtubules to a stabilizing drug such as taxol.

Identifier: GO:0007026
Synonyms: down regulation of microtubule depolymerization; down-regulation of microtubule depolymerization; downregulation of microtubule depolymerization; microtubule stabilization; negative regulation of microtubule disassembly
Parent terms: is a negative regulation of microtubule polymerization or depolymerization; is a regulation of microtubule depolymerization; is a negative regulation of protein depolymerization; is a negative regulation of supramolecular fiber organization
Regulates: negatively regulates microtubule depolymerization
Aspect: biological process
Evidence codes: IBA biological aspect of ancestor; IDA direct assay; IEA electronic annotation; IGI genetic interaction; IMP mutant phenotype; ISS sequence or structural similarity; NAS non-traceable author statement

Genes annotated directly (21):
- TAOK1 (TAO kinase 1): involved in, IMP (part of microtubule cytoskeleton organization) PMID:12639963
- CLASP2 (cytoplasmic linker associated protein 2): involved in, NAS PMID:11290329
- CIB1 (calcium and integrin binding 1): involved in, IDA PMID:21215777
- KATNB1 (katanin regulatory subunit B1): involved in, IMP PMID:10751153
- HDGFL3 (HDGF like 3): involved in, ISS; IEA
- ATXN7 (ataxin 7): involved in, IMP PMID:22100762
- FGF13 (fibroblast growth factor 13): involved in, ISS; IEA
- CLASP1 (cytoplasmic linker associated protein 1): involved in, IGI with CLASP2 PMID:15631994; IMP PMID:16866869; IEA
- GAS2L2 (growth arrest specific 2 like 2): involved in, IMP PMID:12584248; IEA
- NAV3 (neuron navigator 3): involved in, IMP PMID:25678558
- MID1IP1 (MID1 interacting protein 1): involved in, ISS
- MAP1B (microtubule associated protein 1B): involved in, IEA
- ARHGEF2 (Rho/Rac guanine nucleotide exchange factor 2): involved in, IMP PMID:11912491
- STMN2 (stathmin 2): involved in, IDA PMID:18452648
- TPX2 (TPX2 microtubule nucleation factor): involved in, IDA PMID:26414402
- TTBK2 (tau tubulin kinase 2): involved in, IDA PMID:26323690
- APC (APC regulator of Wnt signaling pathway): acts upstream of or within, IMP PMID:17192415 | involved in, IDA PMID:11166179; IBA
- TRIM54 (tripartite motif containing 54): involved in, NAS PMID:11243782
- GAS2L1 (growth arrest specific 2 like 1): involved in, IMP PMID:12584248; IEA
- SPEF1 (sperm flagellar and cilia associated 1): involved in, ISS
- HDAC6 (histone deacetylase 6): acts upstream of or within, ISS

Genes annotated directly: involved in, IBA (4):
- APC2 (APC regulator of Wnt signaling pathway 2)
- BMERB1 (bMERB domain containing 1)
- CAMSAP2 (calmodulin regulated spectrin associated protein family member 2)
- CKAP2 (cytoskeleton associated protein 2)
